spermine transport
Canis lupus familiaris, Gene Ontology annotations

The directed movement of spermine, N,N-bis(3-aminopropyl)-1,4-diaminobutane, a polyamine formed by the transfer of a propylamine group from decarboxylated S-adenosylmethionine to spermidine, into, out of or within a cell, or between cells, by means of some agent such as a transporter or pore.

Identifier: GO:0000296
Parent terms: is a polyamine transport
Child terms with annotated genes: spermine transmembrane transport (1)
Aspect: biological process
Evidence codes: IEA electronic annotation

Genes annotated directly (1):
- SLC18B1 (solute carrier family 18 member B1): involved in, IEA

Further genes annotated to more specific terms (1):
- ATP13A2 (ATPase cation transporting 13A2)
